Organism: Homo sapiens
Source: CellMarker 2.0
Tissue: Blood
Condition: normal

Marker genes (342):
- SLC44A2: single-cell sequencing (PMID 28428369)
- DNAJB1: single-cell sequencing (PMID 28428369)
- PITPNM1 (phosphatidylinositol transfer protein membrane associated 1): single-cell sequencing (PMID 28428369)
- TMEM11: single-cell sequencing (PMID 28428369)
- DDX60L: single-cell sequencing (PMID 28428369)
- PELI1: single-cell sequencing (PMID 28428369)
- EVL: single-cell sequencing (PMID 28428369)
- VMP1: single-cell sequencing (PMID 28428369)
- WDR11: single-cell sequencing (PMID 28428369)
- GIMAP1: single-cell sequencing (PMID 28428369)
- DENND5A: single-cell sequencing (PMID 28428369)
- HK1: single-cell sequencing (PMID 28428369)
- CDC42EP3: single-cell sequencing (PMID 28428369)
- PIK3AP1: single-cell sequencing (PMID 28428369)
- PHTF2: single-cell sequencing (PMID 28428369)
- AK123771: single-cell sequencing (PMID 28428369)
- HSPA7 (heat shock protein family A (Hsp70) member 7 (pseudogene)): single-cell sequencing (PMID 28428369)
- GIMAP7: single-cell sequencing (PMID 28428369)
- TBXAS1: single-cell sequencing (PMID 28428369)
- DUSP1: single-cell sequencing (PMID 28428369)
- KSR1: single-cell sequencing (PMID 28428369)
- GNS: single-cell sequencing (PMID 28428369)
- MXD3: single-cell sequencing (PMID 28428369)
- LRRC25: single-cell sequencing (PMID 28428369)
- IFNGR2 (interferon gamma receptor 2): single-cell sequencing (PMID 28428369)
- GIMAP2: single-cell sequencing (PMID 28428369)
- NADK: single-cell sequencing (PMID 28428369)
- PYGL: single-cell sequencing (PMID 28428369)
- LYST: single-cell sequencing (PMID 28428369)
- BCL2A1: single-cell sequencing (PMID 28428369)
- P2RY13: single-cell sequencing (PMID 28428369)
- CX3CR1: single-cell sequencing (PMID 28428369)
- ARAP2: single-cell sequencing (PMID 28428369)
- LGALS3: single-cell sequencing (PMID 28428369)
- PRAM1: single-cell sequencing (PMID 28428369)
- ZNFX1: single-cell sequencing (PMID 28428369)
- TLR2: single-cell sequencing (PMID 28428369)
- NLRP1: single-cell sequencing (PMID 28428369)
- CORO2A: single-cell sequencing (PMID 28428369)
- IL12RB1: single-cell sequencing (PMID 28428369)
- GRK2 (G protein-coupled receptor kinase 2): reported as ADRBK1; single-cell sequencing (PMID 28428369)
- TCIRG1: single-cell sequencing (PMID 28428369)
- MARCKS: single-cell sequencing (PMID 28428369)
- MTSS1: single-cell sequencing (PMID 28428369)
- ARAP1: single-cell sequencing (PMID 28428369)
- LTA4H: single-cell sequencing (PMID 28428369)
- TYMP (thymidine phosphorylase): single-cell sequencing (PMID 28428369)
- SMAP2: single-cell sequencing (PMID 28428369)
- CD79B: single-cell sequencing (PMID 28428369)
- SVIL: single-cell sequencing (PMID 28428369)
- DKFZP451J181: single-cell sequencing (PMID 28428369)
- TLR4: single-cell sequencing (PMID 28428369)
- LILRA5: single-cell sequencing (PMID 28428369)
- WDFY1: single-cell sequencing (PMID 28428369)
- CD52: single-cell sequencing (PMID 28428369)
- NR4A1: single-cell sequencing (PMID 28428369)
- STK38: single-cell sequencing (PMID 28428369)
- S100A4: single-cell sequencing (PMID 28428369)
- FCGR3A: single-cell sequencing (PMID 28428369)
- FCGR3B: single-cell sequencing (PMID 28428369)
- RAP1GAP2: single-cell sequencing (PMID 28428369)
- AGTRAP: single-cell sequencing (PMID 28428369)
- NEURL1: reported as NEURL; single-cell sequencing (PMID 28428369)
- PLEKHO2: single-cell sequencing (PMID 28428369)
- INSIG1: single-cell sequencing (PMID 28428369)
- PTPN6: single-cell sequencing (PMID 28428369)
- LOC200772: single-cell sequencing (PMID 28428369)
- L1TD1: single-cell sequencing (PMID 28428369)
- SGPL1: single-cell sequencing (PMID 28428369)
- DMXL2: single-cell sequencing (PMID 28428369)
- TAGLN: single-cell sequencing (PMID 28428369)
- NOL4L: single-cell sequencing (PMID 28428369)
- ASAH1: single-cell sequencing (PMID 28428369)
- DENND10P1: reported as FAM45B; single-cell sequencing (PMID 28428369)
- VSIR: single-cell sequencing (PMID 28428369)
- BLOC1S3: single-cell sequencing (PMID 28428369)
- SIRPB2: single-cell sequencing (PMID 28428369)
- PSTPIP2: single-cell sequencing (PMID 28428369)
- TMBIM1 (transmembrane BAX inhibitor motif containing 1): single-cell sequencing (PMID 28428369)
- DDX60: single-cell sequencing (PMID 28428369)
- PTPRC: single-cell sequencing (PMID 28428369)
- C19orf38 (chromosome 19 open reading frame 38): single-cell sequencing (PMID 28428369)
- SCPEP1: single-cell sequencing (PMID 28428369)
- EHD1: single-cell sequencing (PMID 28428369)
- APOBEC3A: single-cell sequencing (PMID 28428369)
- UNC13D: single-cell sequencing (PMID 28428369)
- CALML4: single-cell sequencing (PMID 28428369)
- SH2D1B: single-cell sequencing (PMID 28428369)
- FCN1: single-cell sequencing (PMID 28428369)
- IRAK3 (interleukin 1 receptor associated kinase 3): single-cell sequencing (PMID 28428369)
- RELT: single-cell sequencing (PMID 28428369)
- ISG15: single-cell sequencing (PMID 28428369)
- NFAM1: single-cell sequencing (PMID 28428369)
- ICAM4: single-cell sequencing (PMID 28428369)
- DOK3: single-cell sequencing (PMID 28428369)
- SLC31A2: single-cell sequencing (PMID 28428369)
- TBCD: single-cell sequencing (PMID 28428369)
- TSPAN14: single-cell sequencing (PMID 28428369)
- LILRA2: single-cell sequencing (PMID 28428369)
- PTPN13: single-cell sequencing (PMID 28428369)
- MEFV: single-cell sequencing (PMID 28428369)
- CACUL1: single-cell sequencing (PMID 28428369)
- KDM1B: single-cell sequencing (PMID 28428369)
- VAMP5: single-cell sequencing (PMID 28428369)
- PECAM1: single-cell sequencing (PMID 28428369)
- GBP2: single-cell sequencing (PMID 28428369)
- PAG1: single-cell sequencing (PMID 28428369)
- IFI30: single-cell sequencing (PMID 28428369)
- AMPD2: single-cell sequencing (PMID 28428369)
- DPEP2: single-cell sequencing (PMID 28428369)
- POU2F2: single-cell sequencing (PMID 28428369)
- CDKN1C: single-cell sequencing (PMID 28428369)
- CD68: single-cell sequencing (PMID 28428369)
- FOXO1: single-cell sequencing (PMID 28428369)
- CALHM6: reported as FAM26F; single-cell sequencing (PMID 28428369)
- NAAA: single-cell sequencing (PMID 28428369)
- CMTM7 (CKLF like MARVEL transmembrane domain containing 7): single-cell sequencing (PMID 28428369)
- S100A11: single-cell sequencing (PMID 28428369)
- TIMP1: single-cell sequencing (PMID 28428369)
- C3AR1: single-cell sequencing (PMID 28428369)
- GNG2: single-cell sequencing (PMID 28428369)
- HCK: single-cell sequencing (PMID 28428369)
- ZEB2: single-cell sequencing (PMID 28428369)
- SAMSN1: single-cell sequencing (PMID 28428369)
- CD244: single-cell sequencing (PMID 28428369)
- LILRA6 (leukocyte immunoglobulin like receptor A6): single-cell sequencing (PMID 28428369)
- APOL6 (apolipoprotein L6): single-cell sequencing (PMID 28428369)
- RNF149: single-cell sequencing (PMID 28428369)
- IFIT3: single-cell sequencing (PMID 28428369)
- SDCBP: single-cell sequencing (PMID 28428369)
- CDH23: single-cell sequencing (PMID 28428369)
- LY6E: single-cell sequencing (PMID 28428369)
- NINJ1: single-cell sequencing (PMID 28428369)
- DENND3: single-cell sequencing (PMID 28428369)
- MYO1G (myosin IG): single-cell sequencing (PMID 28428369)
- TMEM154: single-cell sequencing (PMID 28428369)
- FCGR2C: single-cell sequencing (PMID 28428369)
- PTGER4: single-cell sequencing (PMID 28428369)
- LOC100133161: single-cell sequencing (PMID 28428369)
- PNPLA6: single-cell sequencing (PMID 28428369)
- CPPED1: single-cell sequencing (PMID 28428369)
- SLC11A1 (solute carrier family 11 member 1): single-cell sequencing (PMID 28428369)
- LOC388312: single-cell sequencing (PMID 28428369)
- MS4A4A (membrane spanning 4-domains A4A): single-cell sequencing (PMID 28428369)
- PTP4A3: single-cell sequencing (PMID 28428369)
- C9orf72: single-cell sequencing (PMID 28428369)
- VASP: single-cell sequencing (PMID 28428369)
- FGD3 (FYVE, RhoGEF and PH domain containing 3): single-cell sequencing (PMID 28428369)
- KIAA0513: single-cell sequencing (PMID 28428369)
- CCPG1: single-cell sequencing (PMID 28428369)
- FGD4: single-cell sequencing (PMID 28428369)
- SLC7A7: single-cell sequencing (PMID 28428369)
- IFITM1: single-cell sequencing (PMID 28428369)
- SCIMP: single-cell sequencing (PMID 28428369)
- CD300LF (CD300 molecule like family member f): single-cell sequencing (PMID 28428369)
- SLA: single-cell sequencing (PMID 28428369)
- ADGRE2: reported as EMR2; single-cell sequencing (PMID 28428369)
- SIRPB1: single-cell sequencing (PMID 28428369)
- TMPO: single-cell sequencing (PMID 28428369)
- DOK2: single-cell sequencing (PMID 28428369)
- ABI3: single-cell sequencing (PMID 28428369)
- IRF1: single-cell sequencing (PMID 28428369)
- KLF3: single-cell sequencing (PMID 28428369)
- RASGRP4: single-cell sequencing (PMID 28428369)
- RXRA: single-cell sequencing (PMID 28428369)
- TESC: single-cell sequencing (PMID 28428369)
- SLC2A6: single-cell sequencing (PMID 28428369)
- CASP4: single-cell sequencing (PMID 28428369)
- HYCC1: single-cell sequencing (PMID 28428369)
- MCTP1 (multiple C2 and transmembrane domain containing 1): single-cell sequencing (PMID 28428369)
- SSH2: single-cell sequencing (PMID 28428369)
- CYTIP: single-cell sequencing (PMID 28428369)
- ATP1B3: single-cell sequencing (PMID 28428369)
- SULT1A1: single-cell sequencing (PMID 28428369)
- MPP1: single-cell sequencing (PMID 28428369)
- NDUFB3: single-cell sequencing (PMID 28428369)
- NAMPT: single-cell sequencing (PMID 28428369)
- ITGB1: single-cell sequencing (PMID 28428369)
- HK3: single-cell sequencing (PMID 28428369)
- TMC6: single-cell sequencing (PMID 28428369)
- AK124399: single-cell sequencing (PMID 28428369)
- CD300E: single-cell sequencing (PMID 28428369)
- TNFRSF1B: single-cell sequencing (PMID 28428369)
- CAMK1: single-cell sequencing (PMID 28428369)
- PLIN2: single-cell sequencing (PMID 28428369)
- TENT5A: reported as FAM46A; single-cell sequencing (PMID 28428369)
- RAB10: single-cell sequencing (PMID 28428369)
- VPS53: single-cell sequencing (PMID 28428369)
- PLXNC1: single-cell sequencing (PMID 28428369)
- IFI6: single-cell sequencing (PMID 28428369)
- RAB24: single-cell sequencing (PMID 28428369)
- AL137655: single-cell sequencing (PMID 28428369)
- SOD2 (superoxide dismutase 2): single-cell sequencing (PMID 28428369)
- MSN: single-cell sequencing (PMID 28428369)
- GPBAR1: single-cell sequencing (PMID 28428369)
- C5AR1 (complement C5a receptor 1): single-cell sequencing (PMID 28428369)
- NECAP2 (NECAP endocytosis associated 2): single-cell sequencing (PMID 28428369)
- ACOT9: single-cell sequencing (PMID 28428369)
- CSF1R: single-cell sequencing (PMID 28428369)
- NEAT1: single-cell sequencing (PMID 28428369)
- CFD: single-cell sequencing (PMID 28428369)
- TXNIP: single-cell sequencing (PMID 28428369)
- LRP1: single-cell sequencing (PMID 28428369)
- WSB1 (WD repeat and SOCS box containing 1): single-cell sequencing (PMID 28428369)
- PILRA: single-cell sequencing (PMID 28428369)
- FLNA: single-cell sequencing (PMID 28428369)
- CSGALNACT2: single-cell sequencing (PMID 28428369)
- HLA-E: single-cell sequencing (PMID 28428369)
- MS4A7: single-cell sequencing (PMID 28428369)
- OAS1: single-cell sequencing (PMID 28428369)
- SYTL1: single-cell sequencing (PMID 28428369)
- CTSL: reported as CTSL1; single-cell sequencing (PMID 28428369)
- SERPINA1: single-cell sequencing (PMID 28428369)
- STX11: single-cell sequencing (PMID 28428369)
- PTGER2: single-cell sequencing (PMID 28428369)
- PIEZO1: single-cell sequencing (PMID 28428369)
- WARS1: reported as WARS; single-cell sequencing (PMID 28428369)
- TUT7: reported as ZCCHC6; single-cell sequencing (PMID 28428369)
- UPP1: single-cell sequencing (PMID 28428369)
- AP2A1: single-cell sequencing (PMID 28428369)
- RHOC: single-cell sequencing (PMID 28428369)
- RAP1B: single-cell sequencing (PMID 28428369)
- IMPDH1: single-cell sequencing (PMID 28428369)
- TSC22D3: single-cell sequencing (PMID 28428369)
- CNIH4: single-cell sequencing (PMID 28428369)
- BLVRA: single-cell sequencing (PMID 28428369)
- PRMT2IP: single-cell sequencing (PMID 28428369)
- GBP1: single-cell sequencing (PMID 28428369)
- CLEC12A: single-cell sequencing (PMID 28428369)
- NFKBIZ: single-cell sequencing (PMID 28428369)
- TMEM176B: single-cell sequencing (PMID 28428369)
- CTSS: single-cell sequencing (PMID 28428369)
- TTYH3: single-cell sequencing (PMID 28428369)
- SASH1: single-cell sequencing (PMID 28428369)
- RNF144B: single-cell sequencing (PMID 28428369)
- ADGRE5: reported as CD97; single-cell sequencing (PMID 28428369)
- RALB: single-cell sequencing (PMID 28428369)
- FTL: single-cell sequencing (PMID 28428369)
- BIN2 (bridging integrator 2): single-cell sequencing (PMID 28428369)
- FAM110A: single-cell sequencing (PMID 28428369)
- FCAR: single-cell sequencing (PMID 28428369)
- TUBA1A (tubulin alpha 1a): single-cell sequencing (PMID 28428369)
- MAGED2: single-cell sequencing (PMID 28428369)
- AK307192: single-cell sequencing (PMID 28428369)
- SPN: single-cell sequencing (PMID 28428369)
- PIK3IP1: single-cell sequencing (PMID 28428369)
- GLUL: single-cell sequencing (PMID 28428369)
- GBP4: single-cell sequencing (PMID 28428369)
- P2RX1: single-cell sequencing (PMID 28428369)
- DUSP6 (dual specificity phosphatase 6): single-cell sequencing (PMID 28428369)
- CLEC7A: single-cell sequencing (PMID 28428369)
- SIGLEC10: single-cell sequencing (PMID 28428369)
- HMOX1: single-cell sequencing (PMID 28428369)
- CHST15: single-cell sequencing (PMID 28428369)
- TMTC1: single-cell sequencing (PMID 28428369)
- ALOX5: single-cell sequencing (PMID 28428369)
- TNFRSF14: single-cell sequencing (PMID 28428369)
- PPM1F: single-cell sequencing (PMID 28428369)
- SIDT2: single-cell sequencing (PMID 28428369)
- GBP5: single-cell sequencing (PMID 28428369)
- GPR155: single-cell sequencing (PMID 28428369)
- RIGI (RNA sensor RIG-I): single-cell sequencing (PMID 28428369)
- DRAP1: single-cell sequencing (PMID 28428369)
- MBD2: single-cell sequencing (PMID 28428369)
- ITGAL: single-cell sequencing (PMID 28428369)
- MAP3K1: single-cell sequencing (PMID 28428369)
- SNX18: single-cell sequencing (PMID 28428369)
- HEG1 (heart development protein with EGF like domains 1): single-cell sequencing (PMID 28428369)
- TNFSF10: single-cell sequencing (PMID 28428369)
- CXCL16: single-cell sequencing (PMID 28428369)
- BACH1: single-cell sequencing (PMID 28428369)
- TCF7L2: single-cell sequencing (PMID 28428369)
- LIMS1: single-cell sequencing (PMID 28428369)
- IFITM2: single-cell sequencing (PMID 28428369)
- ICAM2: single-cell sequencing (PMID 28428369)
- CKB: single-cell sequencing (PMID 28428369)
- UBXN11: single-cell sequencing (PMID 28428369)
- NPL: single-cell sequencing (PMID 28428369)
- LILRB1: single-cell sequencing (PMID 28428369)
- NBEAL2: single-cell sequencing (PMID 28428369)
- LYN: single-cell sequencing (PMID 28428369)
- STK10: single-cell sequencing (PMID 28428369)
- C11orf21: single-cell sequencing (PMID 28428369)
- SAT1: single-cell sequencing (PMID 28428369)
- TLE4: single-cell sequencing (PMID 28428369)
- CLEC4F: single-cell sequencing (PMID 28428369)
- LST1: single-cell sequencing (PMID 28428369)
- AIF1: single-cell sequencing (PMID 28428369)
- GRAMD1A: single-cell sequencing (PMID 28428369)
- ARRB2: single-cell sequencing (PMID 28428369)
- BID: single-cell sequencing (PMID 28428369)
- CASP1 (caspase 1): single-cell sequencing (PMID 28428369)
- ARRDC3: single-cell sequencing (PMID 28428369)
- ARHGEF3: single-cell sequencing (PMID 28428369)
- NUDT16: single-cell sequencing (PMID 28428369)
- CD300A: single-cell sequencing (PMID 28428369)
- MT2A: single-cell sequencing (PMID 28428369)
- ITM2B: single-cell sequencing (PMID 28428369)
- ZFAND5: single-cell sequencing (PMID 28428369)
- IFITM3: single-cell sequencing (PMID 28428369)
- FCGR2A (Fc gamma receptor IIa): single-cell sequencing (PMID 28428369)
- TMEM134: single-cell sequencing (PMID 28428369)
- FPR1: single-cell sequencing (PMID 28428369)
- LCP2: single-cell sequencing (PMID 28428369)
- CABP4: single-cell sequencing (PMID 28428369)
- RAB37: single-cell sequencing (PMID 28428369)
- CCM2: single-cell sequencing (PMID 28428369)
- DNASE2: single-cell sequencing (PMID 28428369)
- HSBP1: single-cell sequencing (PMID 28428369)
- GIMAP4: single-cell sequencing (PMID 28428369)
- FTH1: single-cell sequencing (PMID 28428369)
- TKT: single-cell sequencing (PMID 28428369)
- NAP1L1 (nucleosome assembly protein 1 like 1): single-cell sequencing (PMID 28428369)
- CAMKK2: single-cell sequencing (PMID 28428369)
- ARL4A: single-cell sequencing (PMID 28428369)
- MAFB (MAF bZIP transcription factor B): single-cell sequencing (PMID 28428369)
- PDP1: single-cell sequencing (PMID 28428369)
- ABCC3: single-cell sequencing (PMID 28428369)
- PDLIM5: single-cell sequencing (PMID 28428369)
- TBC1D8: single-cell sequencing (PMID 28428369)
- ABHD3: single-cell sequencing (PMID 28428369)
- RAB3D: single-cell sequencing (PMID 28428369)
- IFIT2: single-cell sequencing (PMID 28428369)
- ADGRE1: reported as EMR1; single-cell sequencing (PMID 28428369)
- FGR: single-cell sequencing (PMID 28428369)
- CSK: single-cell sequencing (PMID 28428369)
- PSAP: single-cell sequencing (PMID 28428369)
- YPEL2: single-cell sequencing (PMID 28428369)
- KLF11: single-cell sequencing (PMID 28428369)
- TSPAN32: single-cell sequencing (PMID 28428369)
- TYROBP: single-cell sequencing (PMID 28428369)
- ARRB1: single-cell sequencing (PMID 28428369)
- MYOF: single-cell sequencing (PMID 28428369)
- ERICH1: single-cell sequencing (PMID 28428369)
- TIAM1: single-cell sequencing (PMID 28428369)
- NCF2: single-cell sequencing (PMID 28428369)
- FYB1: reported as FYB; single-cell sequencing (PMID 28428369)
- LILRB2: single-cell sequencing (PMID 28428369)
- SWAP70: single-cell sequencing (PMID 28428369)
- STXBP2: single-cell sequencing (PMID 28428369)
- SH3BP2: single-cell sequencing (PMID 28428369)
- ALDH3B1: single-cell sequencing (PMID 28428369)

Cell type: CD1C-CD141- dendritic cell, Blood
Cell Ontology: CL:0001056
Papers: Single-cell RNA-seq reveals new types of human blood dendritic cells, monocytes, and progenitors. Science (New York, N.Y.) 2017 (PMID 28428369)
